Organism: Mus musculus
Source: Alliance of Genome Resources curated wild-type expression (part 1 of 3)
Aspect: anatomical structure

Genes expressed here (1559):
- Chd7: (TS23, RT-PCR) PMID:34124068; (TS24, RNA in situ) PMID:16207732; 3 more
- Cops2: (TS22, RNA in situ) PMID:14681479
- Sema4g (sema domain, immunoglobulin domain (Ig), transmembrane domain (TM) and short cytoplasmic domain, (semaphorin) 4G): (TS22, RNA in situ) PMID:10495281; (TS20, RNA in situ) PMID:10495281
- Hagh: (TS22, RNA in situ) PMID:14681479
- Gclc (glutamate-cysteine ligase, catalytic subunit): (TS26, RT-PCR) PMID:30753104; (TS23, RNA in situ) PMID:21267068; 3 more
- Sema3c: (TS22, RNA in situ) PMID:14681479
- Lamb1 (laminin B1): (TS23, RNA in situ) PMID:21267068
- Gmpr2: (TS22, RNA in situ) PMID:14681479
- Mat2b: (TS23, RT-PCR) PMID:30753104; (TS26, RT-PCR) PMID:30753104; 1 more
- Xirp2: (TS26, immunohistochemistry) PMID:25653358; (TS28, immunohistochemistry) PMID:25653358
- Sall3: (TS23, RNA in situ) PMID:21267068; (TS22, RNA in situ) PMID:8798152
- Slc26a5: (TS28, immunohistochemistry) PMID:30833597; (TS25, RT-PCR) PMID:19339464; 4 more
- Cldn8: (TS25, RT-PCR) PMID:21519551; (TS22, RNA in situ) PMID:12466854; 3 more
- Tcf7l2 (transcription factor 7 like 2, T cell specific, HMG box): (TS22, RNA in situ) PMID:14681479; (TS22, RNA in situ) PMID:17953485
- Pde4b: (TS23, RNA in situ) PMID:21267068; (TS22, RNA in situ) PMID:14681479
- Por: (TS22, RNA in situ) PMID:14681479
- Ifnar1: (TS22, RNA in situ) PMID:12466854; (TS22, RNA in situ) PMID:14681479
- Ctcf: (TS21, western) PMID:31956913; (TS24, western) PMID:31956913
- Cfap410: (TS22, RNA in situ) PMID:14681479; (TS22, RNA in situ) PMID:12466854
- Impa1: (TS22, RNA in situ) PMID:14681479
- Smpd3: (TS22, RNA in situ) PMID:14681479
- Entpd6: (TS22, RNA in situ) PMID:14681479
- St14: (TS23, RNA in situ) PMID:21267068
- Slc27a1: (TS22, RNA in situ) PMID:14681479; (TS23, RNA in situ) PMID:21267068
- Clrn1 (clarin 1): (TS27, RT-PCR) PMID:12080385; (TS27, RT-PCR) PMID:19539019; 3 more
- Trpv3: (TS26, RT-PCR) PMID:19834762; (TS27, RT-PCR) PMID:19834762; 2 more
- Ide: (TS22, RNA in situ) PMID:14681479
- Pofut2: (TS22, RNA in situ) PMID:12466854; (TS22, RNA in situ) PMID:14681479
- Dlx5: (TS22, RNA in situ) PMID:14681479
- Plp1: (TS22, RNA in situ) PMID:14681479
- Ccnd2: (TS22, RNA in situ) PMID:14681479
- L1cam: (TS22, RNA in situ) PMID:14681479; (TS25, immunohistochemistry) PMID:10102501
- Degs1: (TS22, RNA in situ) PMID:14681479
- Tmod1 (tropomodulin 1): (TS23, RT-PCR) PMID:21519551; (TS25, RT-PCR) PMID:21519551; 3 more
- Cox7a2l: (TS22, RNA in situ) PMID:14681479
- Chst11: (TS22, RNA in situ) PMID:14681479
- Rars1: (TS22, RNA in situ) PMID:14681479
- Zbtb20: (TS22, RNA in situ) PMID:14681479; (TS22, RNA in situ) PMID:17953485
- Pcyt1a (phosphate cytidylyltransferase 1, choline, alpha isoform): (TS22, RNA in situ) PMID:14681479
- Ptprq: (TS27, immunohistochemistry) PMID:14534255; (TS28, immunohistochemistry) PMID:20451170; 4 more
- Wif1: (TS28, RT-PCR) PMID:26859490; (TS20, RT-PCR) PMID:26859490; 2 more
- Cyp2j6: (TS22, RNA in situ) PMID:14681479
- Lrp6: (TS22, RNA in situ) PMID:14681479
- Lars1: (TS22, RNA in situ) PMID:14681479
- Prkar1b: (TS22, RNA in situ) PMID:14681479
- Trappc10 (trafficking protein particle complex 10): (TS22, RNA in situ) PMID:14681479
- Pkd1: (TS27, RT-PCR) PMID:21865467; (TS27, RT-PCR) PMID:19834762; 8 more
- Isl1: (TS27, RT-PCR) PMID:25904789; (TS23, immunohistochemistry) PMID:24709358; 4 more
- Ephb2: (TS27, RT-PCR) PMID:12684176
- Gpd2: (TS22, RNA in situ) PMID:14681479
- Dcn: (TS22, RNA in situ) PMID:14681479
- Dner: (TS26, western) PMID:29207144; (TS22, western) PMID:29207144
- Hs3st4: (TS22, RNA in situ) PMID:14681479
- Mir376c (microRNA 376c): (TS23, RT-PCR) PMID:23136997; (TS26, RT-PCR) PMID:23136997; 1 more
- Slc12a9: (TS22, RNA in situ) PMID:14681479
- Tnfaip2: (TS23, RNA in situ) PMID:21267068
- Cpd: (TS22, RNA in situ) PMID:14681479; (TS27, RT-PCR) PMID:41026541; 3 more
- Cct8 (chaperonin containing TCP1 subunit 8): (TS22, RNA in situ) PMID:12466854
- Apobec3: (TS22, RNA in situ) PMID:14681479
- Sdhb: (TS22, RNA in situ) PMID:14681479
- Entpd3: (TS22, RNA in situ) PMID:14681479
- Ncam2: (TS22, RNA in situ) PMID:14681479
- Wnk1: (TS22, RNA in situ) PMID:14681479
- Tekt2: (TS21, RT-PCR) PMID:21519551; (TS23, RNA in situ) PMID:21519551; 2 more
- Uchl1: (TS22, RNA in situ) PMID:14681479
- Dnmt1: (TS22, RNA in situ) PMID:14681479
- Myo3a: (TS27, RT-PCR) PMID:19339464; (TS25, RT-PCR) PMID:19339464; 2 more
- Trpm1: (TS27, RT-PCR) PMID:19834762; (TS28, RT-PCR) PMID:19834762; 2 more
- Tnrc6a: (TS22, RNA in situ) PMID:14681479
- Six1: (TS23, western) PMID:31956913; (TS22, knock-in reporter) PMID:14695375; 6 more
- Sstr2: (TS22, RT-PCR) PMID:22986312; (TS22, western) PMID:22986312
- Polr2a: (TS22, RNA in situ) PMID:14681479; (TS20, RNA in situ) PMID:34061174; 1 more
- Lig1: (TS22, RNA in situ) PMID:14681479
- Panx1 (pannexin 1): (TS28, western) PMID:18695503; (TS24, RT-PCR) PMID:18695503; 1 more
- Nrcam: (TS21, RT-PCR) PMID:21519551; (TS25, RT-PCR) PMID:21519551; 3 more
- Bub1: (TS22, RNA in situ) PMID:14681479; (TS23, RNA in situ) PMID:21267068
- Ctps2: (TS22, RNA in situ) PMID:14681479
- Sobp: (TS28, RT-PCR) PMID:18579736
- Gnpnat1: (TS22, RNA in situ) PMID:14681479
- Me3: (TS22, RNA in situ) PMID:14681479
- Pcp4: (TS22, RNA in situ) PMID:12466854; (TS22, RNA in situ) PMID:14681479; 1 more
- Tcf7l1: (TS22, RNA in situ) PMID:14681479
- Trmt112: (TS21, RNA in situ) PMID:22685353
- Smad1 (SMAD family member 1): (TS22, RNA in situ) PMID:14681479
- Trpm7: (TS27, RT-PCR) PMID:19834762; (TS26, RT-PCR) PMID:19834762; 2 more
- Srgap3: (TS22, RNA in situ) PMID:14681479
- Adsl: (TS22, RNA in situ) PMID:14681479
- Abhd2: (TS23, RNA in situ) PMID:21267068
- Urb1: (TS22, RNA in situ) PMID:12466854
- Dpysl4: (TS22, RNA in situ) PMID:14681479
- Lama5: (TS23, RNA in situ) PMID:21267068
- Syt13: (TS22, RNA in situ) PMID:14681479
- Fras1: (TS23, RNA in situ) PMID:21267068
- Galk1: (TS22, RNA in situ) PMID:14681479
- Fgfr1: (TS24, RNA in situ) PMID:20131355; (TS26, RNA in situ) PMID:20131355; 3 more
- Psmg1: (TS22, RNA in situ) PMID:12466854
- Ttc3: (TS21, RNA in situ) PMID:10473140; (TS22, RNA in situ) PMID:12466854; 1 more
- Fbxo32: (TS21, RT-PCR) PMID:21519551; (TS23, RT-PCR) PMID:21519551; 2 more
- Vwa2: (TS22, immunohistochemistry) PMID:14506275
- Ephb1: (TS27, RT-PCR) PMID:12684176
- Ddc: (TS22, RNA in situ) PMID:14681479
- Efhd1: (TS22, RT-PCR) PMID:35451126; (TS23, RNA in situ) PMID:21267068
- Sox2: (TS27, immunohistochemistry) PMID:29536590; (TS27, immunohistochemistry) PMID:17604700; 45 more
- Pex14: (TS22, RNA in situ) PMID:14681479
- Ebf1: (TS22, RNA in situ) PMID:14681479
- Pgam1: (TS22, RNA in situ) PMID:14681479
- Prelp: (TS23, RNA in situ) PMID:11527931
- Tes: (TS22, RNA in situ) PMID:23996638
- Trpc4: (TS26, RT-PCR) PMID:19834762; (TS28, RT-PCR) PMID:19834762; 2 more
- Pdk3: (TS22, RNA in situ) PMID:14681479
- Foxp2: (TS23, RNA in situ) PMID:21267068
- Lrrtm1: (TS23, RT-PCR) PMID:21519551; (TS21, RT-PCR) PMID:21519551; 1 more
- Gata1: (TS22, RNA in situ) PMID:14681479
- Cyp26c1: (TS20, RNA in situ) PMID:12915310; (TS22, RNA in situ) PMID:12915310
- Dll3: (TS27, RNA in situ) PMID:17823936; (TS25, RNA in situ) PMID:17823936; 1 more
- Col18a1 (collagen, type XVIII, alpha 1): (TS23, RNA in situ) PMID:21267068; (TS22, RNA in situ) PMID:14681479
- Eya1: (TS21, western) PMID:22340499; (TS22, knock-in reporter) PMID:22513373; 1 more
- Dusp14: (TS22, RNA in situ) PMID:14681479
- Aldh2: (TS22, RNA in situ) PMID:14681479
- Akap8: (TS22, RNA in situ) PMID:14681479
- Bhmt: (TS28, RT-PCR) PMID:30753104; (TS26, RT-PCR) PMID:30753104; 2 more
- Rxrg: (TS22, RNA in situ) PMID:14681479; (TS23, RNA in situ) PMID:8199055
- Aff3: (TS21, RNA in situ) PMID:12079280; (TS22, RNA in situ) PMID:14681479
- Cacna1d (calcium channel, voltage-dependent, L type, alpha 1D subunit): (TS24, RNA in situ) PMID:19959638
- Ptpn23: (TS24, knock-in reporter) PMID:19378249
- Eno2 (enolase 2, gamma neuronal): (TS22, RNA in situ) PMID:14681479
- Tff1: (TS22, RNA in situ) PMID:14681479
- Ezr: (TS22, RNA in situ) PMID:14681479; (TS23, RNA in situ) PMID:21267068
- Acly: (TS22, RNA in situ) PMID:14681479
- Pla2g12a: (TS22, RNA in situ) PMID:14681479
- Mc1r: (TS21, RNA in situ) PMID:29316344
- Parvb: (TS22, RNA in situ) PMID:14681479
- Cyp4f13: (TS22, RNA in situ) PMID:14681479
- Fgf2 (fibroblast growth factor 2): (TS27, RT-PCR) PMID:11335076
- Smpx: (TS25, RT-PCR) PMID:21519551; (TS23, RT-PCR) PMID:21519551; 4 more
- S100a1: (TS26, immunohistochemistry) PMID:20152827; (TS22, RT-PCR) PMID:35451126
- Actr2: (TS28, RT-PCR) PMID:30833597
- Grik1: (TS22, RNA in situ) PMID:14681479
- Dll1: (TS25, RNA in situ) PMID:17823936; (TS22, RNA in situ) PMID:14681479; 3 more
- Msrb3: (TS23, RNA in situ) PMID:21267068
- Slc26a7: (TS22, RNA in situ) PMID:14681479
- Esd (esterase D/formylglutathione hydrolase): (TS22, RNA in situ) PMID:14681479
- Otor: (TS25, RT-PCR) PMID:11161796
- Clu: (TS22, RNA in situ) PMID:14681479
- Lmo1: (TS27, RNA in situ) PMID:16597514; (TS23, RNA in situ) PMID:16597514; 1 more
- Map2k2: (TS22, RNA in situ) PMID:14681479
- Alg2: (TS22, RNA in situ) PMID:14681479
- Mir194-2 (microRNA 194-2): (TS26, RT-PCR) PMID:28941704; (TS23, RT-PCR) PMID:28941704; 2 more
- Ppa1 (pyrophosphatase (inorganic) 1): (TS22, RNA in situ) PMID:14681479
- Gmds: (TS22, RNA in situ) PMID:14681479
- S100b: (TS22, RNA in situ) PMID:12466854; (TS22, RNA in situ) PMID:14681479
- Otof: (TS28, RT-PCR) PMID:31448880
- Atp5po (ATP synthase peripheral stalk subunit OSCP): (TS22, RNA in situ) PMID:12466854
- Scrib: (TS22, RNA in situ) PMID:12499390
- Trpv5: (TS28, RT-PCR) PMID:19834762; (TS27, RT-PCR) PMID:19834762; 2 more
- Pld1: (TS22, RNA in situ) PMID:14681479
- Fam114a2: (TS22, RNA in situ) PMID:14681479
- Npepps: (TS22, RNA in situ) PMID:14681479
- Pde1c: (TS22, RNA in situ) PMID:14681479; (TS22, RNA in situ) PMID:17953485
- Asl: (TS22, RNA in situ) PMID:14681479
- Panx2 (pannexin 2): (TS24, RT-PCR) PMID:18695503; (TS28, RT-PCR) PMID:18695503; 1 more
- Lrig1: (TS22, RNA in situ) PMID:14681479; (TS26, immunohistochemistry) PMID:24086156; 1 more
- Cnot6: (TS22, RNA in situ) PMID:14681479
- Psmc3: (TS22, RNA in situ) PMID:14681479
- Fgfr4: (TS22, RNA in situ) PMID:14681479; (TS27, RNA in situ) PMID:20131355; 2 more
- Postn: (TS20, immunohistochemistry) PMID:18040074; (TS24, immunohistochemistry) PMID:18040074; 1 more
- Agk: (TS22, RNA in situ) PMID:14681479
- Anxa11: (TS22, RNA in situ) PMID:14681479
- Ywhah: (TS22, RNA in situ) PMID:14681479
- Epha2: (TS27, RT-PCR) PMID:12684176
- Neurod1: (TS26, RT-PCR) PMID:32246510; (TS22, RT-PCR) PMID:32246510; 2 more
- Meis2: (TS22, RNA in situ) PMID:14681479
- Ctnna2: (TS22, RNA in situ) PMID:14681479
- Trim25 (tripartite motif-containing 25): (TS22, RNA in situ) PMID:14681479
- Tpi1: (TS22, RNA in situ) PMID:14681479
- Dgat2: (TS22, RNA in situ) PMID:14681479
- Spi1 (Spi-1 proto-oncogene): (TS22, RNA in situ) PMID:14681479
- Rfx7: (TS22, RNA in situ) PMID:14681479
- Vangl2: (TS22, RNA in situ) PMID:11709546; (TS25, immunohistochemistry) PMID:20215345; 3 more
- Dmrta2: (TS22, RNA in situ) PMID:14681479
- Cdh8: (TS22, RNA in situ) PMID:14681479; (TS22, RNA in situ) PMID:17953485
- Ntf3: (TS22, RNA in situ) PMID:14681479; (TS20, RNA in situ) PMID:9547240; 1 more
- Cux1: (TS22, RNA in situ) PMID:14681479
- Os9: (TS22, RNA in situ) PMID:14681479
- Rgmb: (TS22, RNA in situ) PMID:14985445
- Ntan1 (N-terminal Asn amidase): (TS22, RNA in situ) PMID:14681479
- Pip5k1a: (TS22, RNA in situ) PMID:14681479
- Cpxm1: (TS22, RNA in situ) PMID:14681479
- Prrx1: (TS22, RNA in situ) PMID:14681479
- E4f1: (TS22, RNA in situ) PMID:14681479
- Ier2: (TS23, RNA in situ) PMID:21267068
- Shroom1: (TS22, RNA in situ) PMID:14681479
- Akr1b1: (TS22, RNA in situ) PMID:14681479
- Bmp2: (TS27, RNA in situ) PMID:20063299
- Slc7a5: (TS26, RT-PCR) PMID:21878515; (TS28, RT-PCR) PMID:21878515; 2 more
- Son: (TS22, RNA in situ) PMID:14681479; (TS22, RNA in situ) PMID:12466854
- Lsamp: (TS22, RNA in situ) PMID:14681479
- Pcdh17: (TS22, RNA in situ) PMID:14681479
- Odc1: (TS22, RNA in situ) PMID:14681479
- Cdca7: (TS22, RNA in situ) PMID:14681479
- Gucy1a1: (TS22, RNA in situ) PMID:14681479
- Ptk7: (TS25, immunohistochemistry) PMID:20215345
- Pycr2: (TS22, RNA in situ) PMID:14681479
- Rnaset2a (ribonuclease T2A): (TS22, RNA in situ) PMID:14681479
- Set: (TS26, RNA in situ) PMID:10847589
- Slco1c1: (TS28, RNA in situ) PMID:21878515; (TS28, RT-PCR) PMID:21878515; 3 more
- Pola2: (TS22, RNA in situ) PMID:14681479
- Septin2: (TS28, RT-PCR) PMID:22575789
- Myb: (TS22, RNA in situ) PMID:14681479
- Aqp9: (TS28, immunohistochemistry) PMID:12031518; (TS28, RT-PCR) PMID:12031518
- Elf2: (TS22, RNA in situ) PMID:14681479
- Pax2: (TS22, RNA in situ) PMID:1977575; (TS21, immunohistochemistry) PMID:30410537
- Notch3: (TS22, RNA in situ) PMID:14681479
- Cdh20: (TS22, RNA in situ) PMID:14681479
- Pold3: (TS22, RNA in situ) PMID:14681479
- Ascl1: (TS26, RT-PCR) PMID:32246510; (TS22, RT-PCR) PMID:32246510
- Efna5: (TS27, RT-PCR) PMID:12684176; (TS22, RNA in situ) PMID:14681479
- Atp6v1g1: (TS28, RT-PCR) PMID:27085457; (TS22, RNA in situ) PMID:14681479
- Dlx1: (TS23, RNA in situ) PMID:21267068; (TS22, RNA in situ) PMID:14681479
- Lrrn1: (TS23, RNA in situ) PMID:21267068
- Marcksl1: (TS22, RNA in situ) PMID:14681479
- Coxfa4: (TS22, RNA in situ) PMID:14681479
- Gnai3: (TS24, immunohistochemistry) PMID:29229865; (TS27, immunohistochemistry) PMID:29229865
- Nfe2l2: (TS22, RNA in situ) PMID:14681479
- Atp5f1a: (TS22, RNA in situ) PMID:14681479
- Hsd17b12: (TS22, RNA in situ) PMID:14681479
- Zbtb18: (TS22, RNA in situ) PMID:14681479
- Dip2a: (TS22, RNA in situ) PMID:14681479
- Ndrg2: (TS22, RNA in situ) PMID:14681479
- Ctbp2 (C-terminal binding protein 2): (TS28, immunohistochemistry) PMID:30833597; (TS28, immunohistochemistry) PMID:35394837; 2 more
- Atp5mc3: (TS22, RNA in situ) PMID:14681479
- Gins1: (TS22, RNA in situ) PMID:14681479
- Bax: (TS27, RNA in situ) PMID:8836552; (TS28, RNA in situ) PMID:8836552
- Rara: (TS26, RNA in situ) PMID:12464434; (TS22, RNA in situ) PMID:14681479; 2 more
- Prim1: (TS22, RNA in situ) PMID:14681479
- Iars2: (TS22, RNA in situ) PMID:14681479
- Hnf4a: (TS22, RNA in situ) PMID:14681479
- Smc2: (TS22, RNA in situ) PMID:14681479
- Dusp9: (TS22, RNA in situ) PMID:14681479
- B3gat3: (TS22, RNA in situ) PMID:14681479
- Mapk1: (TS22, RNA in situ) PMID:14681479
- Sost: (TS28, RT-PCR) PMID:27085457
- Idh3a: (TS22, RNA in situ) PMID:14681479
- Tacr3: (TS22, RNA in situ) PMID:14681479
- Oc90: (TS28, RT-PCR) PMID:21655225; (TS25, RT-PCR) PMID:21655225; 4 more
- St3gal1: (TS22, RNA in situ) PMID:14681479
- Meg3: (TS28, RT-PCR) PMID:16342203
- Akr1b8: (TS22, RNA in situ) PMID:14681479
- Boc: (TS23, RNA in situ) PMID:29139542; (TS27, RNA in situ) PMID:29139542
- Abt1: (TS22, RNA in situ) PMID:14681479
- Galnt18: (TS22, RNA in situ) PMID:14681479
- Atp6v0c: (TS22, RNA in situ) PMID:14681479
- Syp (synaptophysin): (TS28, immunohistochemistry) PMID:22575789
- Cdk14: (TS22, RNA in situ) PMID:14681479
- Mcm3ap: (TS22, RNA in situ) PMID:12466854
- Hyls1: (TS23, RNA in situ) PMID:15843405
- Gfpt1 (glutamine fructose-6-phosphate transaminase 1): (TS22, RNA in situ) PMID:14681479
- Trpv4: (TS28, RT-PCR) PMID:19834762; (TS25, RT-PCR) PMID:19834762; 2 more
- Dld: (TS22, RNA in situ) PMID:14681479
- Gsk3b: (TS22, immunohistochemistry) PMID:31185200
- Tsc22d1: (TS22, RNA in situ) PMID:14681479
- Prxl2a: (TS23, RNA in situ) PMID:21267068
- C2cd2: (TS22, RNA in situ) PMID:12466854
- Kif4: (TS22, RNA in situ) PMID:14681479
- Crat: (TS22, RNA in situ) PMID:14681479
- Adamts19: (TS23, RNA in situ) PMID:21267068
- Wnt8a: (TS22, RNA in situ) PMID:14681479; (TS26, RT-PCR) PMID:12702652
- Idh3b: (TS22, RNA in situ) PMID:14681479
- Trpc5: (TS27, RT-PCR) PMID:19834762; (TS25, RT-PCR) PMID:19834762; 2 more
- Ppt1: (TS22, RNA in situ) PMID:14681479
- Mir135b: (TS26, knock-in reporter) PMID:22570807
- Lix1: (TS22, RNA in situ) PMID:14681479
- Lpl: (TS22, RNA in situ) PMID:14681479
- Cdh2: (TS22, RNA in situ) PMID:14681479
- Ivns1abp (influenza virus NS1A binding protein): (TS23, RNA in situ) PMID:21267068
- Ldha: (TS22, RNA in situ) PMID:14681479
- Pold1: (TS22, RNA in situ) PMID:14681479
- Epcam: (TS22, RNA in situ) PMID:14681479; (TS23, RNA in situ) PMID:21267068
- Suox: (TS22, RNA in situ) PMID:14681479
- Septin5: (TS22, RNA in situ) PMID:14681479; (TS28, immunohistochemistry) PMID:22575789; 1 more
- Mgst3: (TS22, RNA in situ) PMID:14681479
- Enpp1: (TS22, RNA in situ) PMID:14681479
- Pwp2: (TS22, RNA in situ) PMID:12466854
- Gdi2: (TS22, RNA in situ) PMID:14681479
- Pip4k2b: (TS22, RNA in situ) PMID:14681479
- Edn1: (TS20, RNA in situ) PMID:8575440; (TS21, RNA in situ) PMID:8575440; 1 more
- Calml4: (TS25, RT-PCR) PMID:21519551; (TS21, RT-PCR) PMID:21519551; 1 more
- Impdh2: (TS22, RNA in situ) PMID:14681479
- Sod1: (TS22, RNA in situ) PMID:14681479
- Ripor2: (TS27, knock-in reporter) PMID:30280293; (TS28, immunohistochemistry) PMID:30280293; 2 more
- Shh: (TS22, RNA in situ) PMID:14681479
- Sorbs2: (TS23, RNA in situ) PMID:21267068
- Pde6d: (TS22, RNA in situ) PMID:14681479
- Kifc1: (TS22, RNA in situ) PMID:14681479
- Ehmt2: (TS22, RNA in situ) PMID:14681479
- Gsn: (TS22, RT-PCR) PMID:35451126; (TS22, RNA in situ) PMID:14681479
- Wnt9a (WNT family member 9A): (TS22, RNA in situ) PMID:14681479
- Brd4: (TS28, immunohistochemistry) PMID:33015071; (TS25, RT-PCR) PMID:33015071; 2 more
- Calr: (TS28, immunohistochemistry) PMID:35394837
- Krtap11-1: (TS22, RNA in situ) PMID:12466854
- Stk26: (TS22, RNA in situ) PMID:14681479
- Ccn4: (TS28, RT-PCR) PMID:26859490; (TS20, RT-PCR) PMID:26859490; 1 more
- Lhx6: (TS22, RNA in situ) PMID:14681479
- Tcf4 (transcription factor 4): (TS22, RNA in situ) PMID:14681479
- Bcl2: (TS23, RNA in situ) PMID:8836552
- Bcl2l1: (TS27, RNA in situ) PMID:8836552; (TS28, RNA in situ) PMID:8836552
- Ano1 (anoctamin 1, calcium activated chloride channel): (TS23, RNA in situ) PMID:21267068; (TS22, RNA in situ) PMID:14681479
- Gjb5: (TS27, RNA in situ) PMID:14516671
- Mylip: (TS22, RNA in situ) PMID:14681479
- Elf1: (TS22, RNA in situ) PMID:14681479
- Sfn: (TS22, RNA in situ) PMID:14681479
- Chaf1b: (TS22, RNA in situ) PMID:12466854; (TS22, RNA in situ) PMID:14681479
- Has3: (TS23, RNA in situ) PMID:21267068
- Map2k4: (TS22, RNA in situ) PMID:14681479
- Sik1: (TS22, RNA in situ) PMID:14681479
- Pdha1: (TS22, RNA in situ) PMID:14681479
- Fabp3: (TS22, RNA in situ) PMID:14681479
- Fzd3: (TS22, RNA in situ) PMID:14681479
- Bambi: (TS22, RNA in situ) PMID:14681479
- Echs1: (TS22, RNA in situ) PMID:14681479
- Uqcrc1: (TS22, RNA in situ) PMID:14681479
- Ifnar2: (TS22, RNA in situ) PMID:12466854
- Krt8: (TS23, RNA in situ) PMID:21267068
- Cstb: (TS22, RNA in situ) PMID:12466854
- Cpt1c (carnitine palmitoyltransferase 1c): (TS22, RNA in situ) PMID:14681479
- Aco1: (TS22, RNA in situ) PMID:14681479
- Plod3: (TS22, RNA in situ) PMID:14681479
- Rorc: (TS23, RT-PCR) PMID:21519551; (TS25, RT-PCR) PMID:21519551; 1 more
- Spock1: (TS22, RT-PCR) PMID:35451126
- Rec8: (TS23, RNA in situ) PMID:21267068
- Rr563: (TS21, RNA in situ) PMID:11874916
- Gtf2ird1: (TS23, knock-in reporter) PMID:17239664; (TS28, knock-in reporter) PMID:17239664; 1 more
- Prkcz: (TS22, RNA in situ) PMID:14681479; (TS27, immunohistochemistry) PMID:30157434
- Maoa (monoamine oxidase A): (TS22, RNA in situ) PMID:14681479; (TS23, RNA in situ) PMID:21267068
- Grhl2: (TS22, RNA in situ) PMID:14681479; (TS23, RNA in situ) PMID:21267068
- Rr562: (TS21, RNA in situ) PMID:11874916
- Jun: (TS22, RNA in situ) PMID:14681479
- Extl3: (TS22, RNA in situ) PMID:14681479
- Prrx2: (TS22, RNA in situ) PMID:14681479
- Pank3: (TS22, RNA in situ) PMID:14681479
- Bub1b (BUB1B, mitotic checkpoint serine/threonine kinase): (TS22, RNA in situ) PMID:14681479
- Snhg8: (TS22, RNA in situ) PMID:14681479
- Sv2b: (TS22, RNA in situ) PMID:14681479
- Rasl11b: (TS23, RNA in situ) PMID:21267068
- Vill: (TS23, RNA in situ) PMID:21267068
- Rsph1 (radial spoke head 1 homolog (Chlamydomonas)): (TS22, RNA in situ) PMID:14681479
- Pigs: (TS22, RNA in situ) PMID:14681479
- Enpp2: (TS22, RNA in situ) PMID:14681479
- Haus6: (TS22, RNA in situ) PMID:14681479
- Pklr: (TS22, RNA in situ) PMID:14681479
- Cnih1: (TS22, RNA in situ) PMID:14681479
- Efna3: (TS27, RT-PCR) PMID:12684176
- Mtap (methylthioadenosine phosphorylase): (TS22, RNA in situ) PMID:14681479
- Ca11: (TS28, RNA in situ) PMID:23233153; (TS22, RNA in situ) PMID:14681479
- Fli1: (TS22, RNA in situ) PMID:12466854
- Pkd1l3: (TS28, RT-PCR) PMID:19834762; (TS25, RT-PCR) PMID:19834762; 2 more
- Dlg4: (TS28, immunohistochemistry) PMID:30833597; (TS28, RT-PCR) PMID:30833597
- Crtc2: (TS22, RNA in situ) PMID:14681479
- Sulf2: (TS25, RNA in situ) PMID:25370455; (TS22, RNA in situ) PMID:25370455
- Rpn1 (ribophorin I): (TS22, RNA in situ) PMID:14681479
- Fam124b (family with sequence similarity 124, member B): (TS20, immunohistochemistry) PMID:23285124
- Sulf1: (TS27, RNA in situ) PMID:25370455; (TS22, RNA in situ) PMID:25370455; 1 more
- Flot1: (TS22, RNA in situ) PMID:14681479
- Tpm2: (TS28, RT-PCR) PMID:30833597
- Acsl6: (TS22, RNA in situ) PMID:14681479
- Uck2: (TS22, RNA in situ) PMID:14681479
- Stat3: (TS27, immunohistochemistry) PMID:15254021; (TS24, immunohistochemistry) PMID:15254021
- Btd: (TS25, immunohistochemistry) PMID:16107307
- Adcy7: (TS22, RNA in situ) PMID:14681479
- Ralgapa2: (TS23, RNA in situ) PMID:21267068
- Hspb7: (TS22, RNA in situ) PMID:14681479
- Nckap5: (TS23, RNA in situ) PMID:21267068
- Plcd3: (TS22, RNA in situ) PMID:14681479
- Aldh7a1: (TS22, RNA in situ) PMID:14681479
- Aire: (TS22, RNA in situ) PMID:12466854; (TS22, RNA in situ) PMID:14681479
- Mthfd2 (methylenetetrahydrofolate dehydrogenase (NAD+ dependent), methenyltetrahydrofolate cyclohydrolase): (TS22, RNA in situ) PMID:14681479
- Idh2: (TS22, RNA in situ) PMID:14681479
- Gabpa: (TS22, RNA in situ) PMID:14681479; (TS22, RNA in situ) PMID:12466854
- Slc26a4: (TS22, RT-PCR) PMID:31695761; (TS24, RT-PCR) PMID:31695761; 4 more
- Rspo3: (TS25, RT-PCR) PMID:23192966; (TS27, RT-PCR) PMID:23192966
- Frat2: (TS22, RNA in situ) PMID:14681479
- Kpna2: (TS22, RNA in situ) PMID:14681479
- Wnt7b: (TS22, RNA in situ) PMID:17953485; (TS22, RNA in situ) PMID:14681479; 1 more
- Robo1: (TS25, RNA in situ) PMID:10433822
- Hgf: (TS22, RNA in situ) PMID:14681479
- Gpx1: (TS22, RNA in situ) PMID:14681479
- Pde1a: (TS22, RNA in situ) PMID:14681479
- Efnb1 (ephrin B1): (TS22, RNA in situ) PMID:14681479; (TS27, RT-PCR) PMID:12684176
- Npr2: (TS22, RNA in situ) PMID:14681479
- Rpp25: (TS22, RNA in situ) PMID:14681479
- Tacr1 (tachykinin receptor 1): (TS22, RNA in situ) PMID:14681479
- Mgst1: (TS22, RNA in situ) PMID:14681479
- Dnmt3l: (TS22, RNA in situ) PMID:14681479
- Aldh1a2: (TS22, RNA in situ) PMID:14681479; (TS22, RNA in situ) PMID:16615129; 6 more
- Atp1a1: (TS22, RNA in situ) PMID:14681479
- Runx2: (TS22, RNA in situ) PMID:14681479
- Myh9: (TS28, RT-PCR) PMID:30280293; (TS28, western) PMID:30280293; 1 more
- Srm: (TS22, RNA in situ) PMID:14681479
- Btf3l4: (TS22, RNA in situ) PMID:14681479
- Jag2 (jagged 2): (TS23, RNA in situ) PMID:17823936; (TS23, RNA in situ) PMID:9315665; 2 more
- Cdon: (TS23, RNA in situ) PMID:29139542
- Gjb3: (TS26, RNA in situ) PMID:14516671; (TS28, RNA in situ) PMID:14516671; 1 more
- Xpo1: (TS22, RNA in situ) PMID:14681479
- Ak2: (TS22, RNA in situ) PMID:14681479
- Syt6: (TS22, RNA in situ) PMID:17953485; (TS22, RNA in situ) PMID:14681479
- Map3k5: (TS22, RNA in situ) PMID:14681479
- Tecr: (TS22, RNA in situ) PMID:14681479
- Chd2: (TS22, RNA in situ) PMID:14681479
- Kif11: (TS22, RNA in situ) PMID:14681479
- Adamts1: (TS22, RNA in situ) PMID:12466854; (TS22, RNA in situ) PMID:14681479
- Plod2: (TS22, RNA in situ) PMID:14681479
- Sptlc3: (TS23, RNA in situ) PMID:21267068
- Ptbp2: (TS22, RNA in situ) PMID:14681479
- Atoh1: (TS23, immunohistochemistry) PMID:18652815; (TS27, RNA in situ) PMID:23318633; 30 more
- Bmi1: (TS22, RNA in situ) PMID:14681479
- Hap1: (TS22, RNA in situ) PMID:14681479
- Mdh1: (TS22, RNA in situ) PMID:14681479
- Slit2: (TS22, RNA in situ) PMID:14681479; (TS25, RNA in situ) PMID:10433822
- Smc4: (TS22, RNA in situ) PMID:14681479
- Inpp4b (inositol polyphosphate-4-phosphatase, type II): (TS22, RNA in situ) PMID:14681479
- Fgf18: (TS22, RNA in situ) PMID:14681479
- Gpi1: (TS22, RNA in situ) PMID:14681479
- Cep83: (TS23, RNA in situ) PMID:21267068
- Anp32a: (TS22, RNA in situ) PMID:14681479
- Tmprss15 (transmembrane protease, serine 15): (TS22, RNA in situ) PMID:12466854
- Lrig3: (TS20, knock-in reporter) PMID:24086156
- Camk2g: (TS22, RNA in situ) PMID:14681479
- Suclg1: (TS22, RNA in situ) PMID:14681479
- Satb1 (special AT-rich sequence binding protein 1): (TS22, RNA in situ) PMID:14681479
- Ddx5: (TS22, RNA in situ) PMID:14681479
- Slc22a17: (TS22, RNA in situ) PMID:14681479
- Cbs: (TS28, RT-PCR) PMID:30753104; (TS28, western) PMID:30753104; 2 more
- Sox5: (TS22, RNA in situ) PMID:14681479
- Tectb: (TS22, RT-PCR) PMID:35451126; (TS22, RNA in situ) PMID:10023815; 4 more
- Syne1: (TS22, RNA in situ) PMID:14681479
- Gpc1: (TS23, RNA in situ) PMID:21267068
- Plpp1: (TS22, RNA in situ) PMID:14681479
- Ptprk: (TS22, RNA in situ) PMID:9510027
- Dab1: (TS22, RNA in situ) PMID:14681479
- Cox6c: (TS22, RNA in situ) PMID:14681479
- Cdkn1c: (TS23, immunohistochemistry) PMID:11218061; (TS25, immunohistochemistry) PMID:18652815; 5 more
- Hgd: (TS22, RNA in situ) PMID:14681479
- Cpe: (TS22, RNA in situ) PMID:14681479
- Cdh13 (cadherin 13): (TS22, RNA in situ) PMID:14681479; (TS22, RNA in situ) PMID:17953485
- Trit1: (TS22, RNA in situ) PMID:14681479
- Nmnat2: (TS22, RNA in situ) PMID:14681479
- Itga4: (TS22, RNA in situ) PMID:14681479
- Pnp: (TS22, RNA in situ) PMID:14681479
- Septin8: (TS28, RT-PCR) PMID:22575789
- Gap43: (TS23, immunohistochemistry) PMID:29536590
- Trim24: (TS27, RNA in situ) PMID:10525195
- Gjb1: (TS28, RNA in situ) PMID:14516671; (TS26, RNA in situ) PMID:14516671; 1 more
- Syt10: (TS22, RNA in situ) PMID:14681479
- Mkks: (TS27, knock-in reporter) PMID:16170314
- Ndufs2: (TS22, RNA in situ) PMID:14681479
- Nkx2-1: (TS22, RNA in situ) PMID:14681479
- Pi4ka: (TS22, RNA in situ) PMID:14681479
- Ntng2: (TS23, RNA in situ) PMID:21267068
- Nog: (TS24, RNA in situ) PMID:20063299
- Btf3: (TS22, RNA in situ) PMID:14681479
- Acat2 (acetyl-Coenzyme A acetyltransferase 2): (TS22, RNA in situ) PMID:14681479
- Slc6a1: (TS22, RNA in situ) PMID:17953485; (TS22, RNA in situ) PMID:14681479
- Srrm4: (TS27, RNA in situ) PMID:23055939; (TS28, RNA in situ) PMID:23055939
- Arhgap11a: (TS22, RNA in situ) PMID:14681479
- Slc38a7: (TS22, RNA in situ) PMID:14681479
- Odf2: (TS28, immunohistochemistry) PMID:22446089; (TS27, immunohistochemistry) PMID:22446089
- Arf3: (TS22, RNA in situ) PMID:14681479
- Itga6: (TS20, RNA in situ) PMID:8573717; (TS26, immunohistochemistry) PMID:11891657
- Abcg1: (TS22, RNA in situ) PMID:14681479
- Rgcc: (TS22, RT-PCR) PMID:35451126
- Cdk5 (cyclin dependent kinase 5): (TS22, RNA in situ) PMID:14681479
- Tal1: (TS22, immunohistochemistry) PMID:8118024
- Epha4 (Eph receptor A4): (TS23, immunohistochemistry) PMID:14516691; (TS22, RNA in situ) PMID:14681479; 3 more
- Csnk2a1: (TS23, RNA in situ) PMID:8184654; (TS23, immunohistochemistry) PMID:8184654
- Mcoln3: (TS26, RT-PCR) PMID:19834762; (TS25, RT-PCR) PMID:19834762; 2 more
- Dio3: (TS24, RNA in situ) PMID:19095741; (TS25, northern) PMID:19095741
- Atp6v0a1: (TS22, RNA in situ) PMID:14681479
- Amd2: (TS22, RNA in situ) PMID:14681479
- Pla2g7: (TS22, RNA in situ) PMID:14681479
- Sem1: (TS22, RNA in situ) PMID:14681479
- Nmrk1 (nicotinamide riboside kinase 1): (TS22, RNA in situ) PMID:14681479
- Gmps: (TS22, RNA in situ) PMID:14681479
- Mki67 (antigen identified by monoclonal antibody Ki 67): (TS22, RNA in situ) PMID:14681479; (TS21, immunohistochemistry) PMID:15078071
- Tbk1: (TS22, RNA in situ) PMID:14681479
- Ddah2: (TS22, RNA in situ) PMID:14681479
- Pcdh15: (TS24, RT-PCR) PMID:25904789; (TS28, RT-PCR) PMID:19339464; 5 more
- Cntn3: (TS22, RNA in situ) PMID:14681479
- Kif9 (kinesin family member 9): (TS25, RT-PCR) PMID:21519551; (TS23, RT-PCR) PMID:21519551; 1 more
- B3gat2: (TS22, RNA in situ) PMID:14681479
- Pou3f4: (TS23, RNA in situ) PMID:18353863; (TS26, RNA in situ) PMID:18353863; 2 more
- Efna1: (TS22, RNA in situ) PMID:14681479; (TS27, RT-PCR) PMID:12684176
- Slc27a2: (TS23, RNA in situ) PMID:21267068
- Myc: (TS27, RNA in situ) PMID:21448975
- Gata3un: (TS24, RT-PCR) PMID:28819115; (TS27, RT-PCR) PMID:28819115; 1 more
- Gpsm2: (TS24, immunohistochemistry) PMID:20602914; (TS27, immunohistochemistry) PMID:20602914
- Zpld1: (TS23, RNA in situ) PMID:21267068
- Guk1: (TS22, RNA in situ) PMID:14681479
- Mageh1: (TS22, RNA in situ) PMID:14681479
- Bcan: (TS22, RNA in situ) PMID:17953485; (TS22, RNA in situ) PMID:14681479
- Tomm70a: (TS22, RNA in situ) PMID:14681479
- Sv2c: (TS22, RNA in situ) PMID:14681479
- Ror2: (TS26, RNA in situ) PMID:18606138
- Chrna4: (TS22, RNA in situ) PMID:14681479; (TS22, RNA in situ) PMID:17953485
- Lfng: (TS22, RNA in situ) PMID:9547240; (TS22, RT-PCR) PMID:35451126; 6 more
- Cmas (cytidine monophospho-N-acetylneuraminic acid synthetase): (TS22, RNA in situ) PMID:14681479
- Ppcdc: (TS22, RNA in situ) PMID:14681479
- Sema3e: (TS23, RNA in situ) PMID:21267068
- Smoc1: (TS23, RNA in situ) PMID:21267068
- Acsl4: (TS22, RNA in situ) PMID:14681479
- Oat: (TS22, RNA in situ) PMID:14681479
- Aqp5: (TS28, RT-PCR) PMID:12031518; (TS26, RT-PCR) PMID:12031518; 2 more
- Spint2: (TS23, RNA in situ) PMID:21267068
- Prdx2: (TS22, RNA in situ) PMID:14681479
- Csl: (TS22, RNA in situ) PMID:14681479
- Plpp3: (TS22, RNA in situ) PMID:14681479
- Hmgn1: (TS22, RNA in situ) PMID:12466854; (TS22, RNA in situ) PMID:14681479; 1 more
- Sema5a: (TS22, RNA in situ) PMID:14681479

Structure: cochlea
Identifier: EMAPA:17597
Parent terms: part of inner ear
Child terms with annotated genes: cochlear duct (346); organ of Corti (207); cochlea epithelium (276); osseus cochlea (32)
